# fumarylacetoacetase activity

Organism: Canis lupus familiaris
Source: Gene Ontology annotations
Aspect: molecular function
Evidence codes: IBA biological aspect of ancestor; IEA electronic annotation

Catalysis of the reaction: 4-fumarylacetoacetate + H2O = acetoacetate + fumarate + H+.

Genes annotated directly (1):
- FAH (fumarylacetoacetate hydrolase): enables, IEA; IBA

Identifier: GO:0004334
Parent terms: is a hydrolase activity, acting on carbon-carbon bonds, in ketonic substances
